# vacuole fusion, non-autophagic

Organism: Saccharomyces cerevisiae S288C
Source: Gene Ontology annotations
Aspect: biological process
Evidence codes: IBA biological aspect of ancestor; IDA direct assay; IEA electronic annotation; IGI genetic interaction; IMP mutant phenotype; IPI physical interaction; NAS non-traceable author statement

The fusion of two vacuole membranes to form a single vacuole.

Genes annotated directly (32):
- SEC18 (AAA family ATPase SEC18): involved in, IDA PMID:8670830; IDA PMID:9685264
- PBI2 (Pbi2p): involved in, NAS PMID:9015301; IDA PMID:9159115; IBA
- YCF1 (ATP-binding cassette glutathione S-conjugate transporter YCF1): involved in, IMP PMID:23658021; IEA
- SWF1 (palmitoyltransferase SWF1): involved in, IGI with PFA3 PMID:16186255
- VPS33 (tethering complex ATP-binding subunit VPS33): involved in, IMP PMID:10944212; NAS PMID:10944212
- IVY1 (Ivy1p): involved in, IGI with VPS33 PMID:12553664; IMP PMID:12553664; IPI with VPS33 PMID:12553664; IPI with YPT7 PMID:12553664; 2 more
- SEC17 (alpha-soluble NSF attachment protein SEC17): involved in, IDA PMID:8670830; IDA PMID:9685264
- TRX1 (thioredoxin TRX1): involved in, NAS PMID:9015301; IDA PMID:9657146; IEA
- VAM3 (SNAP receptor VAM3): involved in, IDA PMID:17502611; IDA PMID:9685264
- BPT1 (ATP-binding cassette bilirubin transporter BPT1): involved in, IMP PMID:23658021; IEA
- VTC3 (vacuolar transporter chaperone): involved in, IMP PMID:11823419
- PFA3 (palmitoyltransferase PFA3): involved in, IMP PMID:16186255; IMP PMID:16301533
- CMD1 (calmodulin): involved in, IDA PMID:9859992; IMP PMID:9859992
- TRX2 (thioredoxin TRX2): involved in, NAS PMID:9015301; IDA PMID:9657146; IEA
- YKT6 (palmitoyltransferase YKT6): involved in, IMP PMID:10385523; IBA
- PEP3 (tethering complex subunit PEP3): involved in, IDA PMID:10944212; IMP PMID:10944212; NAS PMID:10944212
- VAC8 (protein anchor VAC8): involved in, IMP PMID:11441010; IMP PMID:16301533
- PHO80 (Pho80p): involved in, IMP PMID:27252384
- CLN3 (cyclin CLN3): involved in, IDA PMID:14573462; IMP PMID:14573462
- VAM7 (Vam7p): involved in, IDA PMID:17400548; IMP PMID:17400548; IDA PMID:17502611
- VTC1 (Vtc1p): involved in, IMP PMID:11823419; IMP PMID:27252384
- VAM10 (Vam10p): involved in, IMP PMID:12748377
- VTC2 (vacuolar transporter chaperone): involved in, IMP PMID:11823419
- PEP5 (tethering complex subunit PEP5): involved in, IDA PMID:10944212; IMP PMID:10944212; NAS PMID:10944212
- VPS41 (Vps41p): involved in, IDA PMID:10944212; IMP PMID:10944212; NAS PMID:10944212
- YHR138C (uncharacterized protein): involved in, IMP PMID:9657146; IBA
- NYV1 (Nyv1p): involved in, IDA PMID:17400548; IMP PMID:17400548; IDA PMID:17502611; IDA PMID:9685264; 1 more
- VAM6 (Vam6p): involved in, IDA PMID:10944212; IMP PMID:10944212; NAS PMID:10944212
- OPT2 (Opt2p): involved in, IMP PMID:19767828
- PAH1 (phosphatidate phosphatase PAH1): involved in, IMP PMID:22121197
- VTI1 (v-SNARE protein VTI1): involved in, IMP PMID:10385523; IDA PMID:17502611
- VPS16 (tethering complex subunit VPS16): involved in, IDA PMID:10944212; IMP PMID:10944212; NAS PMID:10944212; IBA

Complexes and other annotated entities (4):
- HOPS tethering complex: involved in, NAS PMID:10944212
- LMA1 complex, TRX1 variant: involved in, NAS PMID:9015301
- LMA1 complex, TRX2 variant: involved in, NAS PMID:9015301
- Vacuolar SNARE complex VAM3-VTI1-VAM7-NYV1: involved in, IDA PMID:17502611

Identifier: GO:0042144
Synonyms: homotypic vacuole fusion; homotypic vacuole fusion (non-autophagic); homotypic vacuole fusion, non-autophagic; vacuole fusion (non-autophagic)
Parent terms: is a vacuole fusion
